# movement disease

Organism: Drosophila melanogaster
Source: Alliance of Genome Resources disease annotations
Further genes annotated only to more specific terms: 583
Evidence codes: IEA electronic annotation

A brain disease that is characterized by a clinical syndrome of either hyperkinetic movement or hyperkinetic movement unrelated to weakness or spasticity.

Associated genes (16):
- 5-HT1A (5-hydroxytryptamine (serotonin) receptor 1A): implicated via orthology, IEA based on Htr1a (Rno)
- CG10026 (uncharacterized protein): implicated via orthology, IEA based on TTPA (Hsa)
- PMCA (plasma membrane calcium ATPase): implicated via orthology, IEA based on Atp2b3 (Rno)
- Ih (I[[h]] channel): implicated via orthology, IEA based on Hcn1 (Rno)
- cpx (complexin): implicated via orthology, IEA based on Cplx1 (Rno)
- Jra (Jun-related antigen): marker via orthology, IEA based on Jund (Rno)
- TrpRS-m (Tryptophanyl-tRNA synthetase, mitochondrial): implicated via orthology, IEA based on MSW1 (Sce)
- mt:ATPase6 (mitochondrial ATPase subunit 6): implicated via orthology, IEA based on MT-ATP6 (Hsa)
- Pka-R1 (Protein kinase, cAMP-dependent, regulatory subunit type 1): implicated via orthology, IEA based on Prkar1b (Rno)
- Hr38 (Hormone receptor-like in 38): implicated via orthology, IEA based on Nr4a1 (Rno)
- PolG1 (DNA polymerase gamma subunit 1): implicated via orthology, IEA based on POLG (Hsa)
- Dop2R (Dopamine 2-like receptor): implicated via orthology, IEA based on DRD2 (Hsa)
- dsd (distracted): implicated via orthology, IEA based on Atrn (Rno)
- Ephrin (ephrin): implicated via orthology, IEA based on Efnb3 (Mmu)
- pyd3 (pyd3): implicated via orthology, IEA based on UPB1 (Hsa)
- 5-HT1B (5-hydroxytryptamine (serotonin) receptor 1B): implicated via orthology, IEA based on Htr1a (Rno)

Identifier: DOID:480
Synonyms: Dyskinesia Syndrome; dyskinesia syndromes; Etat Marbre; Movement Disorder; Movement Disorders; Movement Disorder Syndrome
Parent terms: is a central nervous system disease; is a brain disease
Child terms with annotated genes: Parkinsonism (256); congenital mirror movement disorder (5); neurodevelopmental disorder with involuntary movements (1); choreatic disease (89); Stiff-Person syndrome (3); extrapyramidal and movement disease (1); Angelman syndrome (3); tic disorder (6); pantothenate kinase-associated neurodegeneration (1); multiple system atrophy (14); dystonia (55); progressive supranuclear palsy (7); Wilson disease (17); Dyskinesias (363)
